Organism: Mus musculus
Source: Enrichr library MGI Mammalian Phenotype Level 3
Set type: genes associated with a phenotype

Genes (1219):
2610005L07Rik, Abca1, Abca4, Abca5, Abcc6, Abcc9, Abcg5, Abl1, Acacb, Acadl, Acadm, Acadvl, Ace, Ace2, Ackr3, Acta2, Actc1, Acvr1, Acvr2a, Acvr2b, Acvrl1, Adam10, Adam12, Adam15, Adam17,
Adam19, Adamts12, Adgra2, Adip1, Adipoq, Adm, Adra1a, Adra1b, Adra2a, Afdn, Ager, Ago2, Agtr1a, Agtr2, Ahr, Aifm1, Aip, Akt1, Aktip, Aldh1a2, Alg13, Alox15, Amot, Angpt1, Angpt2,
Angptl6, Ank1, Ankrd17, Ankrd26, Anpep, anx, Anxa2, Aorls1, Aorls2, Apc, Apex1, Aph1a, Apln, Aplnr, Apoa1, Apoa4, Apobec1, Apoc3, Apoe, Arhgef1, Arhgef4, Arid3b, Arid4a, Arnt, Arsb,
Artles, Ascla1, Ascla2, Ascla3, Ascla4, Ascla5, Ascla6, Asdq1, Asdq2, Asdq3, Asdq4, Asdq5, Asdq6, Asdq7, Asxl2, Ate1, Atf2, Atg5, Ath11, Ath13, Ath16, Ath17, Ath18, Ath20, Ath22,
Ath23, Ath24, Ath25, Ath26, Ath27, Ath28, Ath29, Ath37, Ath38, Ath6, Ath8, Athla1, Athsq1, Athsq2, Atmin, Atoh7, Atp1b1, Atp2a2, Atp6ap2, Atp7a, Atrx, AVC2, AVC3, Axin1, Axl,
B4galt1, Bach1, Bag3, Baz1b, Bbs4, Bcar1, Bcl2, Bcl6, Bcor, Bicc1, Bin1, Birc6, Bld, Bmal1, Bmi1, Bmp10, Bmp2, Bmp4, Bmp5, Bmpr1a, Bmpr2, Bnip3l, Braf, Brca1, Btc,
C1galt1c1, C2cd3, Cacna1h, Cacnb2, Cacnb3, Calcrl, Calr, Capn3, Capns1, Casp3, Casp8, Casq2, Cav1, Cav3, Cbfb, Cbl, Cbs, Ccdc160, Ccdc88a, Ccl2, Ccm2, Ccn1, Ccn2, Ccnd1, Ccne1,
Ccnf, Ccr2, Cd151, Cd1d1, Cd2ap, Cdc73, Cdh13, Cdh2, Cdh5, Cdk2, Cdkn1b, Cdon, Cdsn, Cebpa, Cenpa, Cert1, Cfc1, Cfh, Cflar, Chd2, Chd7, Chek1, Chga, Chmp5, Chrd,
Ciapin1, Cimap3, Cisd2, Cited2, Ckmt2, Clec1b, Clec4e, Clic4, Clu, Cmn1, Cmn2, Cmn3, CMY1, CMY2, Col15a1, Col18a1, Col1a1, Col2a1, Col3a1, Col4a1, Col4a2, Col4a3, Col4a5, Col5a1, Corin,
Cp, Crebbp, Crhr2, Cripto, Crkl, Csf1, Csnk2a1, Csrp2, Csrp3, Ctbp1, Ctbp2, Ctla4, Ctnnb1, Ctsa, Cubn, Cul7, Cx3cl1, Cx3cr1, Cxadr, Cxcl12, Cxcl16, Cxcr2, Cxcr3, Cxcr4, Cybb,
Cyp11b1, Cyp11b2, Cyp26a1, Cyp2e1, Cyp2j5, D17Aus9, Dand5, Dbh, Ddah1, Ddb1, Ddit4, Ddr1, Ddx17, Ddx5, DEAR1, Dedd, Des, Dgcr8, Dhcr7, Dicer1, Disp1, Dlc1, Dll1, Dll4, Dlx1,
Dlx2, Dlx3, Dlx5, Dmd, Dnah11, Dnah5, Dnaja3, Dnm1l, Dnmt3b, Dnmt3l, Dot1l, Drd5, Dstn, Dtna, Dusp6, Dvl1, Dvl2, Dvl3, Dync2h1, Dync2li1, Dyrk1a, E2f7, Eaf2, Ece1, Eda,
Edn1, Ednra, Ednrb, Efemp1, Efemp2, Efna1, Efnb2, Egfl7, Egfr, Egln1, Egln3, Egr1, Eif2ak1, Eif6, Eln, Eloa, Elp1, Emilin1, Eng, Enpp1, Enpp2, Entpd1, Entpd5, Ep300, Epas1,
Epb41l5, Epha2, Epha3, Ephb4, Epn1, Epor, Erbb2, Erbb3, Erbb4, Errfi1, Esam, Esr1, Esr2, ESSA1A, Ets1, Ets2, Etv2, Etv6, F10, F11, F11r, F2rl1, Fabp3, Fadd, Fas,
Fbln1, Fbln5, Fbn1, Fbxl5, Fbxw7, Fes, Fgf10, Fgf15, Fgf16, Fgf2, Fgf8, Fgf9, Fgfr1, Fgfr2, Fgfrl1, Fgr, Fhl2, Fign, Fkbp1a, Fkbp1b, Flcn, Fli1, Flna, Flnb, Flrt3,
Flt1, Flt4, Flvcr1, Fmod, Fn1, Folh1, Fosl1, Foxa2, Foxc1, Foxc2, Foxd3, Foxe3, Foxf1, Foxg1, Foxh1, Foxj1, Foxm1, Foxo1, Foxp1, Foxp3, Foxp4, Foxs1, Fras1, Frem2, Frs2,
Fstl3, Furin, Fuz, Fxn, Fxr1, Fxyd1, Fzd1, Fzd2, Fzd4, Fzd5, G6pdx, Gaa, Gab1, Gas1, Gata1, Gata2, Gata4, Gata6, Gatad2a, Gbx2, Gdf1, Gdnf, Gfap, Ghr, Gipc1,
Git1, Gja1, Gja4, Gja5, Gjb6, Gjc1, Gli3, Gna11, Gna13, Gnai2, Gnas, Gnat2, Gne, Gnmt, Gpc3, Gper1, GPG1, GPG2, GPG3, GPG4, GPG5, Gpr132, Gpr180, Gpr4, Grb14,
Grb2, Grip1, Grk2, GRO20, Gtf2ird1, Gucy1a1, Gulo, Gsr, Gys1, Gys2, H19, H1f2, H2-Ab1, H2ax, Hadha, Hadhb, Hand1, Hand2, Has2, Hba, Hbb, HBB-AR, Hbegf, Hccs, Hdac1,
Hdac2, Hdac3, Hdac5, Hdac7, Hdac9, HDP1, Heg1, Hexim1, Hey1, Hey2, Hgs, Hhex, Hif1a, Hif3a, Hira, Hjv, HLB495, HLB520, HLB521, HLB549, HLB550, Hmga1, Hmgcl, Hmox1, Hmox2,
Hopx, Hoxa13, Hoxa2, Hoxa3, Hoxb4, Hoxd3, Hpgd, hph1, Hprt1, Hps1, Hps4, Hps5, Hps6, Hpse, Hras, Hrtfm2, Hrtfm4, Hrtfm5, Hrtfm6, Hrtfm7, Hrtpq1, Hrtq2, Hrtq3, HRWQ, Hsd11b2,
Hsd17b12, Hsd17b7, Hsp90b1, Hspg2, Htr1b, Htr2b, Htra2, Htt, Hus1, Huwe1, Hwq1, Hyplip2, Icam1, Idua, Ier3, Ifnar1, Ifng, Ifngr1, Ift172, Ift57, Ift88, Igf1r, Igf2, Igf2r, Igfbp2,
Ighmbp2, Ihh, Il10, Il11ra1, Il12rb2, Il15, Il18, Il1a, Il1b, Il1rn, Il36rn, Il6, Il6st, Ins2, Intu, Invs, Irak1, Irx4, Isl1, Itga4, Itga5, Itga6, Itga7, Itgav, Itgb1,
Itgb2, Itgb3, Itgb4, Itgb8, Jag1, Jarid2, Jmjd6, Jph2, Jun, Jund, Jup, Kat2a, Kat6a, Kcnh2, Kcnmb1, Kcnn4, Kcnq1, Kdm5c, Kdr, Kif3a, Kif3b, Kifap3, Kit, Klf2, Klf5,
Klf6, Klk1b1, Kras, Krit1, Krt19, L11JUS14, L11JUS16, L11JUS19, L11JUS27, L11JUS9, L4JUS25, L4JUS28, Lactb2, Lama1, Lama4, Lama5, Lamp2, Large1, Lasp1, Lats2, Lbx1, Ldb1, Ldb3, Ldha, Ldlr,
Lef1, Lefty1, Lefty2, Lemd3, Lep, Lepr, Lfng, Lgr4, Lias, Lif, Limk2, Lims1, Lipa, Tbx1, Llgl1, Lmna, Lmo2, Lmx1b, Lnpep, Lox, Lpar4, Lpcat1, Lpin1, Lpl, LRA3B,
LRM1, LRM2, Lrp5, Lta, Ltbp1, Luzp1, Ly6e, M4SAPC, Mab21l2, Man2b1, Manba, Map2k1, Map2k4, Map2k5, Map3k1, Map3k3, Map3k7, Mapk12, Mapk14, Mapk3, Mapk6, Mapk7, Mapk8, Mapk9, Mark2,
Mb, Mcoln1, Mdk, Mdm2, Mecom, Med1, Med12, Med24, Mef2a, Mef2c, Mef2d, Megf8, Meis1, Men1, Meox2, Mertk, Mesp1, Mesp2, Mest, Hgf, Metap2, Mfge8, Mgp, Mgrn1, Mib1,
MIR106A-363, MIR106B-25, Mir126a, Mir133a-1, Mir143, Mir145a, MIR17-92, Mir208a, Mixl1, Mks1, Mlst8, Mmp12, Mmp13, Mmp14, Mmp2, Mmp7, Mmp9, Mgat1, Morf4l1, Mospd3, Mpi, Mpo, Mpv17, Mpzl3, Mre11a,
Mrs2, Mrtfa, Mrtfb, msrvh1, Mstn, mt-Co1, mt-Rnr2, Psap, Mterf3, Mtf1, Mtmr14, Mus81, Mybpc3, Mycn, Myh10, Myh11, Myh6, Myh9, Myl2, Myl7, Myo18b, Myo1e, Myocd, Myoz2, Naca,
Naglu, Ncf1, Nckap1, Nckap1l, Ncoa6, Ncor2, Ncstn, Ndp, Ndufs4, Nedd4l, Neu1, Nf1, Nfatc1, Nfatc3, Nfatc4, Ngfr, Nid1, Nipbl, Nkx2-1, Nkx2-3, Nkx2-5, Nodal, Nol3, Nos1, Nos2,
Nos3, Notch1, Notch2, Notch3, Noto, Nox1, Nox4, Npas3, Nphp3, Nphs2, Npm1, Nppa, Nppb, Npr1, Npy1r, Nr1h2, Nr2e1, Nr2f2, Nr6a1, Nrarp, Nrg1, Nrp1, Nsd2, Nsdhl, Ntf3,
Ntrk3, Numb, Nup133, Obsty3, Ofd1, Olr1, Orgwq1, Orgwq4, Orgwq5, Orgwq9, Osr1, Otx2, Ovol2, P2rx4, P4ha1, Pak4, Pam, Pard3, Parva, Pax2, Pax3, Pax6, Pax8, Paxip1, Pbrm1,
Pbx1, Pcsk5, Pcsk6, Pdc, Pdcd1, Pde6b, Pdgfa, Pdgfb, Pdgfra, Pdgfrb, Pdha1, Pdlim3, Pdpk1, Pdpn, Pds5a, Pds5b, Pecam1, Pex7, Pfkm, Phc1, Phip, Phox2b, Phrtq1, Pik3ca, Pik3cb,
Pik3cg, Pik3r1, Pip5k1c, Pitx2, Pknox1, Pkp2, Pla2g15, Pla2g4a, Plagl1, Plat, Plaur, Plce1, Plcg1, Plec, Plekha1, Plekhg5, Plg, Plod1, Plod3, Plpp3, Plrg1, Ccn3, Plxnd1, Pnmt, Pnn,
Pnpla2, Pnpla6, Podxl, Pofut1, Polg, Rbp4, Pon1, Pon2, Postn, Ppara, Ppargc1a, Ppp1r13l, Ppp1r3c, Ppp3cb, Ppp3r1, Prdm16, Prkaca, Prkar1a, Prkca, Prkcd, Prkd1, Pkd1, Pkd2, Prokr1, Prom1, Prph2,
Prrx1, Psen1, Psen2, Ptcd2, Ptch1, Pten, Ptger1, Ptger4, Pgf, Ptgir, Ptgis, Ptgs1, Ptgs2, Pthlh, Ptk2, Ptk2b, Ptk7, Ptpn11, Ptpn12, Ptprb, Ptprj, Pxn, Qki, Rac1, Rac2,
Rad17, Rad23b, Rad51d, Raf1, Ramp2, Rap1a, Rapgef1, Rapgef2, Rara, Rarb, Rasa1, Rasa3, Rassf1, RAZ, Rb1, Rb1cc1, Rbl2, Rbpj, Rcan1, Rcan2, Rce1, Reck, Rela, Relb, Ren1,
Rere, Rev3l, Rfx3, Rfx5, Rgs2, Rgs5, RGSC1056, RGSC1755, RGSC992, Rhob, Rictor, Rnf4, Robo4, Rock1, Ror2, Ror1, Rora, Rpgrip1l, Rpl24, Rps6ka6, Rps6kb1, Rpsa, Rrad, Rras, Rrm2b, Rspo2, Rtel1,
Rttn, Runx1, Runx2, Rvm, Rxra, Ryr1, Ryr2, S1pr1, S1pr2, Sall1, Sall4, Sbds, Cd36, Scarb1, Scarb2, Scg5, Scn5a, Scn8a, Scnn1b, Scx, Sdc4, Sdhd, Sec24b, Sele, Selp, Sema3a,
Sema3c, Sema3e, Sema5a, Senp1, Senp2, Serpinc1, Serpind1, Serpine1, Serpinf1, Setd2, Sfrp1, Sgcb, Sgcd, Sgcg, Sgpl1, Spp1, Sgsh, Sh3pxd2b, Sharpin, Shc1, Shh, Shoc2, Shox2, Sirt1, Sirt7,
Six1, Skull13, Slc11a2, Slc20a1, Slc22a5, Slc25a4, Slc2a10, Slc2a4, Slc31a1, Slc34a2, Slc39a4, Slc4a1, Slc4a3, Slc4a7, Slc6a4, Slc6a6, Slc8a1, Slc9a1, Slit3, Smad1, Smad2, Smad5, Smad6, Smad7, Smad9,
Smarcad1, Smn1, Smo, Smtn, Smyd1, Snap25, Snx13, Sod1, Sod2, Sos1, Sox11, Sox18, Sox4, Sox9, Sp4, Speg, Spen, Sphk1, Spint1, Spta1, Sptb, Sptbn1, Srd5a3, Srf, Srsf10,
Ss18, Ssr1, Steap3, Stk11, Stk3, Strap, Sufu, Supt20, Supv3l1, Syk, Syna, Tab1, Tal1, Tax1bp1, Tbx18, Tbx2, Tbx20, Tbx3, Tbx4, Tbx5, Tbx6, Tcea1, Tcf21, Tcf7l1, Tcra-J,
Tead1, Tek, Tenm4, Terc, Tfam, Tfap2a, Tfb1m, Tfpi, Tfrc, Tgfa, Tgfb1, Tgfb2, Tgfbr1, Tgfbr2, Tgfbr3, Tgm2, Thbd, Thbs1, Thbs2, Thim, Thra, Tie1, Timp1, Timp3, Timp4,
Tiparp, Tkt, Tll1, Tlr4, Tmed2, Tmem38a, TMGC23, Tmod1, Tmprss6, Tnf, Tnfrsf11b, Tnfrsf1a, Tnfsf4, Tnks, Tnni3, Tnnt2, Tph1, Tra2b, Traf6, Trex1, Trim54, Trim55, Trim63, Trip11, Trp53,
Tsc1, Tsc2, Tsc22d1, Tspan12, Ttc7, Ttn, Tub, Tulp1, Txnip, Txnrd2, Uaca, Ube4b, Ubp1, Ubr1, Ubr5, Uchl3, Unc5b, UREHR1, Usp8, Usp9x, Vangl1, Vangl2, Vash1, Vash2, Vav2,
Vav3, Vcam1, Vcan, Vcl, Vdr, Vegfa, Vegfb, Vezf1, Vhl, Vim, Vldlr, Vps54, VSD, Wasf2, Wasl, Wdr83, Whrn, Wnk1, Wnt2, Wnt7b, Wrn, Wt1, Xbp1, Xirp1, Xirp2,
XLCH, Yap1, Ywhaq, Zdhhc13, Zfand5, Zfp148, Zfp36l1, Zfp568, Zfp950, Zfpm1, Zfpm2, Zic3, Zmiz1, Zmpste24, Zmynd15

Set: MP0002127 abnormal cardiovascular syste
